Phenotype: stress resistance: decreased (copper(II) sulfate)
Species: Saccharomyces cerevisiae S288C
Database: Saccharomyces Genome Database phenotype annotations
Parent terms: is a stress resistance: decreased

Genes whose perturbation gives this phenotype (2):
- MDY2 (Mdy2p): null, classical genetics, elevated temperature (37°C), mutant is sensitive to the combination of high temperature and elevated copper concentrations PMID:20554915
- GET4 (protein GET4): null, classical genetics, elevated temperature (37°C), mutant is sensitive to the combination of high temperature and elevated copper concentrations PMID:20554915
